Organism: Homo sapiens
Source: ChEA3 tissue library, fibroblast
Content: genes co-expressed with the factor in samples of this tissue

Co-expressed genes (300):
TNRC18, CNOT12, ADGRA2, CTDSP1, ATP8B2, MRC2, LAMB2, COL6A2, PIP5K1C, NUCB1, MLLT1, RAB11FIP3, PLXND1, NFIX, KANK2, SBNO2, ABCA2, VASN, FBLN2, COL6A1, SRC, UBXN6, COL16A1, JDP2, LAMP1,
OSBPL5, TMEM250, EMILIN1, ZBTB47, BTBD2, AP2A1, LRP1, PPP1R9B, WDTC1, PLEKHM2, PLXNB2, PKD1, ABL1, PLXNA1, RP11-958N24.1, ZNF358, EHBP1L1, GNA11, ST6GALNAC6, METRNL, ZCCHC24, PDGFRB, SKI, HSPG2, TNS2,
CUEDC1, TRIM8, TLE5, FKBP10, NDST1, SLC38A10, CLIP2, CIC, CD81, MYO1C, TFE3, LZTS2, LOXL1, CEP170B, WIZ, CTSZ, HDAC5, SORBS3, MEGF8, AP2A2, CTIF, EML3, MXRA8, BAHCC1, STAT6,
TRAF7, HDAC7, BCL9L, RP11-1212A22.1, MGAT4B, DNAJB2, TBC1D9B, SLC66A2, LRP10, KIRREL1, TMEM119, SYDE1, LTBP3, CDC42BPB, FHIP2B, CERCAM, CSNK1G2, ZNF865, CYTH3, FAM20C, ARHGAP23, ZC3H7B, PIEZO1, H6PD, SNX33,
RAPGEF1, CTDSP2, DAB2IP, ERF, USF2, TMEM240, ZBTB7B, PKD1P1, PTK7, ARAP1, RAB11FIP5, OPLAH, MTSS2, ARHGEF40, IQSEC1, ZNF598, SELENON, MAP7D1, SCAF1, COL1A2, GRINA, MAPKAPK2, MINK1, NIBAN2, SLIT3,
WDR81, MAN2B1, INF2, LRP3, TTC7A, PPP1R12C, DLST, TSC22D4, RARA, TBKBP1, EVC, CD99L2, ABCD1, MGAT1, SDF4, CSF1, ZBTB4, TIMP2, FBXW5, ARHGEF25, CYB5R3, ABHD17A, DMPK, GNAI2, ADAM33,
PCDHGC3, ADCY7, ABR, MAN2B2, ISLR, GNB2, PLEC, SLC2A4RG, ERGIC1, RIN3, MIB2, DVL1, RRBP1, TBC1D2B, ATXN7L3, RAB35, INTS1, NUMBL, ADCY3, TLN1, ADAMTS2, FKBP8, DIRAS1, ACAP3, MPRIP,
NFATC4, NELFB, SSBP4, CD248, CHPF2, THRA, AKT2, ZBTB22, RPS6KA2, ZDHHC8, COL5A1, TNFSF12, NAGLU, CD151, EMILIN2, NFE2L1, SLC12A4, MYO9B, PLEKHO2, PLPP3, B3GNT9, GAS1, TRIP6, NCOR2, CLSTN1,
CNTNAP1, COL1A1, MMP2, LMF2, PACS1, AC138969.4, TWIST2, CUL7, LYNX1, TNFRSF1A, NLGN2, ARHGEF11, POFUT2, ESYT2, RASA3, PNMA8B, NEK9, FSCN1, CTDNEP1, TESK1, KHNYN, PNPLA6, SSC5D, ARHGEF2, B4GALT2,
KCTD11, SERPINH1, ZFAND3, ZSWIM8, RING1, RHOBTB2, TSPAN4, CDC42EP1, EXOC7, FLNA, CIZ1, UBTF, TMEM259, IRX1, CDIPT, GAA, GJD3, FURIN, SIRPA, NRBP2, IGFBP4, AEBP1, EPN1, FZR1, EFEMP2,
THBS2, TEKTIP1, CHD3, TAFA5, ARHGAP35, SNX9, PKN1, TGFB1, MLLT6, SLC4A2, RAB3IL1, ANAPC2, MAP3K6, LZTR1, SH3GLB2, MAP3K3, DAAM2, SMPD1, CAVIN1, CENPB, SIX5, MXRA7, TEF, CBX7, TNS1,
PPDPF, ZER1, AKT1, MARVELD1, ADD1, ANXA6, HHIPL1, GPC1, BACE1, SLC35E2B, GLIS2, CARM1, TMEM129, PRX, RCN3, NATD1, EPHX1, CICP14, PLCD3, PGAP6, C1R, STIM1, BLTP2, AHRR, LRFN4

Transcription factor: RXRA (retinoid X receptor alpha)
